regulation of transport
Homo sapiens, Harmonizome dataset GO Biological Process Annotations 2023

Any process that modulates the frequency, rate or extent of the directed movement of substances (such as macromolecules, small molecules, ions) into, out of or within a cell, or between cells, by means of some agent such as a transporter or pore. (Gene Ontology, GO_0051049)

Link: http://amigo.geneontology.org/amigo/term/GO_0051049
Set type: biological process
Association: gene-biological process associations from curated gene annotations
Measurement: association by literature curation

Genes (45):
ACTB ACTG1 ARL6IP5 CDK5 CLDN10 CLDN19 CLDN3 DDI2 DISP3 DNAJA1 EPB41 FES FGF23 GAPVD1 ICA1 ICA1L LEPR LRRK2 LYSET MBTPS1 MUL1 MYO6 NELL1 PINK1 PLD1
PLD2 POFUT2 PRKN PTPRN PTPRN2 RAB11A RAB25 REEP5 REEP6 SAR1B SCFD1 SLC30A8 SNCA SURF4 TMEM102 TRAT1 USP6 VAMP2 WWC1 YRDC
